Relations of Homo sapiens KRTAP6-3 in MSigDB transcription factor motif sets, through Pathway Commons

KRTAP6-3 has its expression controlled by CBFA2T2; CBFA2T3; PPARA; RUNX1.